# sterol binding (GO:0032934)

Organism: Caenorhabditis elegans
Source: WormEnrichr library GO Molecular Function GeneRIF
Set type: genes linked to the term through PubMed papers that mention both

Genes (14):
daf-16, daf-2, ire-1, mdt-15, mec-2, nap-1, nhr-64, sbp-1, scp-1, skn-1, strm-1, sur-7, tbc-2, xbp-1
